Gene set: ZNF260 human tf ARCHS4 coexpression
Species: Homo sapiens
Database: Enrichr library ARCHS4 TFs Coexp
Set type: genes whose expression correlates most with the named gene across public RNA-seq samples
Resource: http://amp.pharm.mssm.edu/archs4

Genes (299):
ABI2, AC011043.1, ACAT2, ACVR2A, ANAPC13, ANKRD45, ANOS2P, AP000275.65, APBB2, APC, ARHGAP12, ARMH4, ASF1A, ATAT1, ATF7IP, ATL2, ATRX, BAG4, BAZ2B, BCAT1, BEX1, BEX3, BLCAP, BLZF1, BMPR1A,
BNIP3, BRD3, BTF3L4, C18orf32, CA14, CALM2, CBX5, CCDC90B, CCNB1IP1, CCNJ, CD200, CDH2, CETN3, CHD7, CIBAR1, CNN3, CNOT4, COA1, COPS8, COX18, CRMP1, CSTF3, CXADR, CXXC4, CYP51A1,
DAAM1, DCAF13, DCTN6, DPYSL5, DUSP12, DYNC2LI1, EIF1B, EIF4E, EIF4EP2, ELAVL2, ELAVL4, ERV3-1, EXTL2, FAM181A, FBXO21, FEZ1, FIGN, FNBP1L, FSD1L, FXYD6, FZD3, GABARAPL2, GABRA3, GABRB3, GDAP1,
GEMIN2, GET1, GLUD2, GNAI3, GNG2, GPC6, GPR19, GSTA4, HACD3, HDAC2, HDHD2, HMGB1, HMGCR, HMGCS1, HMGN3, HNRNPA1, HNRNPDL, HNRNPR, HSDL1, IDH1, IDI1, IFT81, IL17RD, JPT1, KBTBD6,
KDM5B, KIF3A, KLHL23, KLHL7, KLHL9, LCORL, LNPK, LRIG2, LRRC40, LRRC49, LYRM2, MACIR, MACROH2A2, MAGED1, MAGED2, MAGED4B, MAGI1, MARCHF6, MED17, MLLT11, MMS22L, MOB4, MORF4L1, MORF4L2, MORN4,
MPHOSPH9, MRPL42, MRPL50, MSMO1, MTMR9, MTRNR2L12, MYADML, MYEF2, MYH10, NAA25, NAE1, NARS2, NCBP2, NDUFA5, NEMF, NIPSNAP1, NME7, NOVA1, NREP, NUDT10, NUDT11, NVL, NYAP2, PAIP2, PBX3,
PCDHA10, PCDHB10, PCDHB2, PCNX4, PDS5B, PFN2, PHF21B, PHF6, PHIP, PHYHIPL, PKIB, PNMA1, PPIP5K2, PRPSAP2, PSPH, PSPHP1, PTBP2, RAB18, RANBP17, RBM4B, RBMX, RCN2, RFX3, RIMKLB, RIPPLY3,
RNF2, RNLS, RO60, RP11-1070A24.1, RP11-1259L22.2, RP11-208G20.2, RP11-217O12.1, RPL23AP82, RSPRY1, RUFY2, SALL4, SANBR, SCOC, SERF1A, SERF1B, SGCE, SIKE1, SINHCAF, SKA2, SKP1, SLC39A10, SMARCAD1, SMARCE1, SMC3, SMN2,
SNCAIP, SNRPE, SOX11, SPRYD7, SRGAP3, SRP14, SRP9, SRSF3, SSBP2, ST8SIA2, STARD3NL, STMN1, STMP1, STXBP4, STYX, SUB1, SUMO1, SUMO2, SUV39H2, TCEAL7, TCF12, TCF4, TIA1, TMEM106B, TMEM169,
TMEM35A, TMEM41B, TMSB15A, TRO, TSC22D1, TSPAN6, TTC3, TUBA1A, TUBB2B, TVP23B, TVP23C, UBA3, UBA6, UBE2N, UBE2Q2P2, UBE2V2, UGGT2, USP33, VEZT, VMA21, VPS41, VTA1, WNK3, WSB1, YAE1,
YWHAQ, ZBED5, ZBTB25, ZC2HC1A, ZFP82, ZFR2, ZNF107, ZNF112, ZNF117, ZNF138, ZNF195, ZNF221, ZNF226, ZNF253, ZNF254, ZNF286B, ZNF292, ZNF300, ZNF426, ZNF43, ZNF462, ZNF486, ZNF512, ZNF521, ZNF532,
ZNF559-ZNF177, ZNF566, ZNF573, ZNF583, ZNF585A, ZNF606, ZNF626, ZNF677, ZNF708, ZNF709, ZNF714, ZNF716, ZNF730, ZNF737, ZNF738, ZNF770, ZNF8, ZNF814, ZNF84, ZNF850, ZNF891, ZNF91, ZNF93, ZZZ3
